# phosphoenolpyruvate transmembrane transport

Organism: Bos taurus
Source: Gene Ontology annotations
Aspect: biological process
Evidence codes: IEA electronic annotation

The directed movement of phosphoenolpytuvate across a membrane.

Genes annotated directly (1):
- SLC25A35 (solute carrier family 25 member 35): involved in, IEA

Identifier: GO:0089722
Parent terms: is a phosphoenolpyruvate transport; is a carboxylic acid transmembrane transport
